Organism: Homo sapiens
Source: Enrichr library Rare Diseases AutoRIF Gene Lists
Set type: genes associated with a disease
Resource: https://amp.pharm.mssm.edu/geneshot/

Genes (118):
- ACE (angiotensin I converting enzyme)
- ACR (acrosin)
- AICDA (activation induced cytidine deaminase)
- AIP (AHR interacting HSP90 co-chaperone)
- ALCAM (activated leukocyte cell adhesion molecule)
- ANG (angiogenin)
- AQP5 (aquaporin 5)
- BAD (BCL2 associated agonist of cell death)
- BAX (BCL2 associated X, apoptosis regulator)
- BCR (BCR activator of RhoGEF and GTPase)
- BOLL (boule RNA binding protein)
- C2 (complement C2)
- C3 (complement C3)
- CASP3 (caspase 3)
- CBL (Cbl proto-oncogene)
- CCL19 (C-C motif chemokine ligand 19)
- CCL2 (C-C motif chemokine ligand 2)
- CCL20 (C-C motif chemokine ligand 20)
- CCL21 (C-C motif chemokine ligand 21)
- CCL3 (C-C motif chemokine ligand 3)
- CCL4 (C-C motif chemokine ligand 4)
- CCR2 (C-C motif chemokine receptor 2)
- CCR7 (C-C motif chemokine receptor 7)
- CD14 (CD14 molecule)
- CD163 (CD163 molecule)
- CD19 (CD19 molecule)
- CD27 (CD27 molecule)
- CD34 (CD34 molecule)
- CD38 (CD38 molecule)
- CD4 (CD4 molecule)
- CD40 (CD40 molecule)
- CD44 (CD44 molecule (IN blood group))
- CD5 (CD5 molecule)
- CD68 (CD68 molecule)
- CD80 (CD80 molecule)
- CD86 (CD86 molecule)
- CEACAM5 (CEA cell adhesion molecule 5)
- CIC (capicua transcriptional repressor)
- COIL (coilin)
- CRP (C-reactive protein)
- CXCL10 (C-X-C motif chemokine ligand 10)
- CXCL12 (C-X-C motif chemokine ligand 12)
- CXCL13 (C-X-C motif chemokine ligand 13)
- CXCL9 (C-X-C motif chemokine ligand 9)
- CXCR3 (C-X-C motif chemokine receptor 3)
- CXCR4 (C-X-C motif chemokine receptor 4)
- CXCR5 (C-X-C motif chemokine receptor 5)
- DEFB1 (defensin beta 1)
- EGF (epidermal growth factor)
- EPCAM (epithelial cell adhesion molecule)
- F2 (coagulation factor II, thrombin)
- FAS (Fas cell surface death receptor)
- FASLG (Fas ligand)
- FAU (FAU ubiquitin like and ribosomal protein S30 fusion)
- FOXP3 (forkhead box P3)
- GAN (gigaxonin)
- GAPDH (glyceraldehyde-3-phosphate dehydrogenase)
- GFAP (glial fibrillary acidic protein)
- GZMB (granzyme B)
- HBD (hemoglobin subunit delta)
- HLA-A (major histocompatibility complex, class I, A)
- HLA-B (major histocompatibility complex, class I, B)
- HLA-DRB1 (major histocompatibility complex, class II, DR beta 1)
- HP (haptoglobin)
- ICAM1 (intercellular adhesion molecule 1)
- ICOS (inducible T cell costimulator)
- IDE (insulin degrading enzyme)
- IL10 (interleukin 10)
- IL13 (interleukin 13)
- IL17C (interleukin 17C)
- IL18 (interleukin 18)
- IL21 (interleukin 21)
- IL7 (interleukin 7)
- INHA (inhibin subunit alpha)
- ITCH (itchy E3 ubiquitin protein ligase)
- ITGA4 (integrin subunit alpha 4)
- KIT (KIT proto-oncogene, receptor tyrosine kinase)
- KY (kyphoscoliosis peptidase)
- LPL (lipoprotein lipase)
- LTB (lymphotoxin beta)
- MAG (myelin associated glycoprotein)
- MAL (mal, T cell differentiation protein (MAL blood group))
- MARCO (macrophage receptor with collagenous structure)
- MKI67 (marker of proliferation Ki-67)
- MPO (myeloperoxidase)
- MSC (musculin)
- MUC1 (mucin 1, cell surface associated)
- MYD88 (MYD88 innate immune signal transduction adaptor)
- NES (nestin)
- NODAL (nodal growth differentiation factor)
- NOS1 (nitric oxide synthase 1)
- NOS2 (nitric oxide synthase 2)
- NTM (neurotrimin)
- PCNA (proliferating cell nuclear antigen)
- PDCD1 (programmed cell death 1)
- POLE (DNA polymerase epsilon, catalytic subunit)
- POMC (proopiomelanocortin)
- POR (cytochrome p450 oxidoreductase)
- PTGS2 (prostaglandin-endoperoxide synthase 2)
- PTS (6-pyruvoyltetrahydropterin synthase)
- RAG1 (recombination activating 1)
- REN (renin)
- RO60 (Ro60, Y RNA binding protein)
- SCD (stearoyl-CoA desaturase)
- SMS (spermine synthase)
- SPINK1 (serine peptidase inhibitor Kazal type 1)
- SRI (sorcin)
- SSB (small RNA binding exonuclease protection factor La)
- STAT3 (signal transducer and activator of transcription 3)
- STATH (statherin)
- TG (thyroglobulin)
- TGFB1 (transforming growth factor beta 1)
- TLR3 (toll like receptor 3)
- TLR4 (toll like receptor 4)
- TNF (tumor necrosis factor)
- TNFRSF13B (TNF receptor superfamily member 13B)
- TNFSF13B (TNF superfamily member 13b)
- VIP (vasoactive intestinal peptide)

Gene list: Sialadenitis
